Organism: Mus musculus
Source: Enrichr library Allen Brain Atlas
Set type: genes expressed above or below the brain average in a brain structure
Resource: http://www.brain-map.org/

Up-regulated or higher (301):
Ttf2, Ccdc134, Mmd2, Rnft2, F2r, Arl15, Mtmr12, Tnfaip8l3, Kmt5a, Tmem38a, Epha7, Pkdrej, Eml3, Ptchd3, LHFP, Fgfr1op2, Foxn2, Ero1b, Arhgap39, Zfp277, Gabra4, Gjc1, Mrpl1, Vps13c, Arf4,
Mrps18c, Tcf7l2, Crybb3, Or51i2, Cdc42se2, Dcc, Sash1, Echdc2, Arpc5, Cyb5r4, Grin2d, Megf9, Ppp2r5d, Zfp609, Sh3gl1, Crlf1, Adamts15, Ccbe1, Ntng1, Cpsf6, Atl3, Avpi1, Cnnm2, Akap13, Uqcrc2,
Extl3, Lnx1, Cd109, Prkag2, Cdkn1b, Rgs16, Sec16a, Dync2i1, Wdr36, Rab7, Triap1, Il1r1, Htr4, Usp26, CYP2C9, Robo1, Pakap, P2rx7, Pdlim5, Sec11c, Cnksr3, Clmn, Chrnb2, Amotl1, Ppfia2,
Rora, Nr4a3, Arl1, Nup35, Kctd6, Il13ra2, Or2ag1, Cops8, Gale, Lpl, Plk5, Secisbp2l, Nup37, Pef1, Tnfrsf25, Syt9, Vangl1, Dcakd, Tab2, Crtc1, Gabra5, Cdh9, Flnb, Nt5dc3, Fen1,
Rev1, Kcnj13, Mindy3, Tnnt1, Ift46, Btbd9, Tead1, Tdrd5, Osbpl5, Pkp2, Socs2, Adarb1, Thnsl1, Zfp507, Rerg, Sema6a, Cdc26, Trhde, Tdo2, Crls1, Kbtbd2, Rab37, Cacna1c, Cyp7b1, Sipa1l3,
Dhx33, Tspan14, Adamts19, Slc50a1, Fyn, Ezh1, St3gal4, Spice1, Septin10, Setd7, Or52b4, Slc44a5, Slc39a6, Ak4, Arsb, Rp1l1, Pdzd11, Arhgef25, Pard3b, Chst2, C9ORF142, Syce2, Inpp4b, Reps1, Tardbp,
Klhl22, Siral2, Nek1, Il17re, KIAA2022, Sptlc2, Adarb2, Opn3, Mylk3, Ppfibp1, Sh3bp5, Lemd2, Anapc7, Napa, Thbs3, Shisa6, Myo1b, Gpr12, Fam110b, Cpne4, Ppard, Pir, Cog4, Golga2, Cdh24,
Rgs8, Fem1c, Ndc80, Cttn, Lat, Shisal1, Lef1, Gbp5, Slc36a2, Slc4a7, Psmd12, Or9q1, Arhgef26, Grm1, Gbe1, Ptpn3, Socs6, Lrtm2, Tln2, Lrrn2, Ptpn4, Kitl, Hdac1, Hsd17b12, Mrps34,
Qtrt1, Cel, Krt18, Zcchc7, Pnpla1, Raver2, KIAA0247, Tab1, Mpped2, Nsun7, Palld, Dkk1, Top1, Gpc1, Ogfrl1, Camk1d, Katna1, Lmo7, Lats2, Hnrnpc, Anxa7, Cpa3, Chml, Npy2r, Epha3,
Ramp3, Tent4b, Ap3d1, Aldh6a1, Prox1, Fkrp, Crim1, Sema5a, St7, Samd5, Clvs2, Nectin3, Orai2, Mphosph10, Usp36, Nfkbiz, Fmn1, Kpna3, Heg1, Atf1, Mgat4a, Prkcd, Vipr2, Mrps9, Unc5c,
Bok, Dsp, Sh3d19, Slc35e4, C19ORF52, Tceal7, Galnt17, Tanc1, Fgf13, Rabgap1l, Zfand2b, Dpf3, Tspan9, Rnf182, Baz1b, Borcs5, Slc9a2, Apol6, Ern2, Rbm27, Clasp2, Krt27, Cacnb2, Pabpc1, Vps72,
Tmem8b, Iyd, Crispld1, P4htm, Rell1, Ccdc85a, ZNF189, Clstn2, Rasl11a, Tada1, Trps1, Rnf43, Plekhg1, Tafa4, Phyh, Rpusd3, Fam163a, Tprg1, Slitrk6, Egfl7, Ikzf4, Mri1, Capn10, Irag1, Mrpl48,
Kcnc2

Down-regulated or lower (300):
Grp, Abcc12, Abhd11, Acap1, Acsm4, Adam28, Adam33, Adcy7, Adcyap1, Adgrl2, Adora3, Agbl2, Akr1b10, Aldh1l2, Angptl3, Ankfn1, Ankrd34b, Aqp2, Arhgef15, Arnt2, Atg7, Avil, Avpr1a, Bcl3, Bcl6,
Bex3, Blvra, Bmp10, Bpi, Brca1, Brca2, Brd8, C10ORF62, C17ORF74, Camsap3, Capsl, Catsper3, Cblc, Ccdc83, Ccne2, Cd300ld, Cd300lg, Cdc50b, Cdc6, Cdh18, Cdk18, Cdk2ap1, Cdkn1a, Ceacam19, Chaf1b,
Chodl, Chsy3, Cldn4, Clec5a, Cmtm4, Cmtm7, Cnr2, Cntn5, Col24a1, Col2a1, Col5a2, Cpne3, Cpt1a, Crh, Ctnna3, Ctss, Cxcl3, Dach2, Ddc, Ddit4l, Ddx59, Depdc7, Deptor, Dio1, Dlk1,
Dmbx1, Dmtf1, Dnlz, Drc2, Drc3, DYNLT1, Ebf2, Ecel1, Edem1, Efhd1, Elf3, Etaa1, Etv4, F10, FAM205A, Fastkd5, Fbxl4, Fcrl5, Fggy, Fgl1, Fosl1, Fxyd6, Gabra3, Gabrg1, Gabrq,
Galntl6, Galr1, Gc, Gch1, Gdf3, Ghr, Gipc2, Gkap1, Glra2, Golga4, Gpc5, Gpr139, Gpr55, Gprc5b, Gpx3, Gpx5, Grb10, Grm8, Gtf2a2, Gtse1, Gucy1a1, Hck, Hebp2, Hes7, Hesx1,
Hoxa4, Hrh1, Hsd17b2, Hspa13, Htr1b, Htr2b, Ido1, Igsf10, Insl5, Insl6, Iqcf1, Irf8, Isg15, Itga10, Itga2, Itga2b, Jund, Kcnh7, Kcnmb1, Kcnt1, Kctd8, Klf1, Klhl1, Klhl14, Klk14,
Klk4, Klkb1, Krcc1, Laptm5, Lcmt2, LGALS9B, Lmo2, Lmx1b, LOC101929469, Lrrc27, Lrriq4, Lsm10, Lsm12, Lsm5, Lyzl4, Macrod1, Masp2, Med18, Mest, Mettl14, MGC50722, Minar1, Mlana, Mmp7, Mospd1,
Mrpl12, Mrpl19, Msto1, Mthfd2, Mvk, Myh7, Myo10, Ndufb4, Negr1, Nme5, Nodal, Nts, Nudcd2, Nynrin, Oat, Olfm2, OR5J2, Otx1, Pcdh11x, Pcdh18, Pcdha7, Pcdhb1, Pdgfd, Peg10, Penk,
Pigz, Pik3ap1, Pilra, Pkd1l1, Pkd2l2, Pla2g4a, Plk3, Pmepa1, Pms1, Polr2m, Ppid, Ppl, Ppp2r2b, Ppp3r2, Rax, Prokr2, Prss50, Psmg2, Ptcra, Pudp, Rabif, Radil, Rfc3, Rgs1, Rgs10,
Rhoq, Rnase10, Rubcnl, S100a10, S100a6, Samd11, Scamp3, Scg2, Scpep1, Sema3a, Serpini1, Sh2b2, Sh2d1b1, Shh, Slc25a15, Slc25a24, Slc35b2, Slc39a14, Slc7a5, Lat2, Smad5, Sorcs1, Sox5, Spaca3, Spag11b,
Styxl1, SULT1C3, Sv2c, Sytl5, Tac2, Tacr3, TAS2R41, Tcerg1l, Tfpi, Tgm6, Thtpa, Tlr9, Tlx2, Tmem167, Tmem176a, Tmem207, Tmem79, Tmem91, Tmigd1, Tmtc4, Tnfsf13, Tnfsf18, Tpbg, Trp53i13, Tshz2,
Ttc16, Ttll9, Tube1, Tulp4, Txndc17, Ubr7, Ulk3, Usp50, Utrn, Vamp5, Vat1l, Vegfb, Vill, Vwa1, Wdpcp, Whrn, Xirp2, Xkr6, Yars2, Zfp503, Zfp879, Zmpste24, ZNF395, ZNF449, ZNF804B

Set: dorsal lateral geniculate nucleus
